Organism: Rattus norvegicus
Source: Gene Ontology annotations
Aspect: biological process
Evidence codes: IEA electronic annotation; IMP mutant phenotype; ISO sequence orthology

Genes annotated directly (4):
- Casp8 (caspase 8): involved in, IEA; ISO
- Fadd (Fas associated via death domain): involved in, IEA; ISO
- Prnp (prion protein): involved in, IMP PMID:37819170
- Spi1 (Spi-1 proto-oncogene): acts upstream of positive effect, ISO

Genes annotated directly: involved in, ISO (4):
- Tnfrsf10b (TNF receptor superfamily member 10b)
- Tnfsf10 (TNF superfamily member 10)
- Tradd (TNFRSF1A-associated via death domain)
- Zdhhc3 (zDHHC palmitoyltransferase 3)

GO term: TRAIL-activated apoptotic signaling pathway
An extrinsic apoptotic signaling pathway initiated by the binding of the ligand TRAIL (tumor necrosis factor-related apoptosis-inducing ligand) to a death receptor on the cell surface.
Identifier: GO:0036462
Synonyms: TRAIL-activated extrinsic apoptotic signaling pathway; TRAIL-induced apoptotic signaling pathway; tumor necrosis factor-related apoptosis-inducing ligand apoptotic signaling pathway
Parent terms: is a extrinsic apoptotic signaling pathway via death domain receptors
